Organism: Saccharomyces cerevisiae S288C
Source: Gene Ontology annotations
Aspect: biological process
Evidence codes: IBA biological aspect of ancestor; IGI genetic interaction; IMP mutant phenotype

Genes annotated directly (35):
- BMS1 (GTPase BMS1): involved in, IMP PMID:11565749
- CDC4 (SCF ubiquitin ligase complex subunit CDC4): involved in, IBA
- DBP8 (ATP-dependent RNA helicase DBP8): involved in, IMP PMID:11222764
- DIP2 (snoRNA-binding rRNA-processing protein DIP2): involved in, IMP PMID:15489292
- EMG1 (18S rRNA pseudouridine methyltransferase): involved in, IMP PMID:15590835
- ESF2 (RNA-binding ATPase activator ESF2): involved in, IMP PMID:15964808; IBA
- FCF1 (rRNA-processing protein FCF1): involved in, IMP PMID:16762320; IMP PMID:16769905
- FCF2 (Fcf2p): involved in, IMP PMID:16762320
- LCP5 (small subunit rRNA maturation protein LCP5): involved in, IMP PMID:9814757
- LOC1 (Loc1p): involved in, IMP PMID:16871394
- MPP10 (rRNA-processing protein MPP10): involved in, IMP PMID:9315638
- MRD1 (RNA-binding ribosome biosynthesis protein MRD1): involved in, IMP PMID:11884397
- NOC4 (ribosome biosynthesis protein NOC4): involved in, IMP PMID:15590835
- NOP14 (snoRNA-binding rRNA-processing protein NOP14): involved in, IMP PMID:15489292
- NOP19 (Nop19p): involved in, IMP PMID:21941128
- NOP58 (RNA-processing protein NOP58): involved in, IMP PMID:10094313
- NOP9 (RNA-binding RNA processing protein NOP9): involved in, IMP PMID:17956976; IBA
- PWP2 (snoRNA-binding rRNA-processing protein PWP2): involved in, IMP PMID:15231838; IMP PMID:15489292; IMP PMID:15590835
- RCL1 (rRNA-processing endoribonuclease): involved in, IMP PMID:10790377; IBA
- ROK1 (RNA-dependent ATPase ROK1): involved in, IMP PMID:9154839
- RRP5 (Rrp5p): involved in, IMP PMID:8896463; IBA
- RRP9 (ribosomal RNA-processing protein RRP9): involved in, IMP PMID:11105764
- SAS10 (rRNA-processing protein SAS10): involved in, IMP PMID:15489292
- SNR17A (ncRNA): involved in, IGI with ETS1-2 PMID:7556076; IGI with ETS1-1 PMID:7556076
- SNR17B (ncRNA): involved in, IGI with ETS1-2 PMID:7556076; IGI with ETS1-1 PMID:7556076
- TOM1 (E3 ubiquitin-protein ligase TOM1): involved in, IMP PMID:11238398
- UTP10 (snoRNA-binding rRNA-processing protein UTP10): involved in, IMP PMID:17652137
- UTP11 (rRNA-processing protein UTP11): involved in, IMP PMID:15489292
- UTP13 (U3 snoRNA-associated protein UTP13): involved in, IMP PMID:15489292; IBA
- UTP14 (Utp14p): involved in, IMP PMID:15489292
- UTP18 (Utp18p): involved in, IMP PMID:15590835; IBA
- UTP20 (Utp20p): involved in, IMP PMID:15590835; IMP PMID:17652137; IBA
- UTP23 (rRNA-binding ribosome biosynthesis protein UTP23): involved in, IMP PMID:16769905; IBA
- UTP6 (snoRNA-binding rRNA-processing protein UTP6): involved in, IMP PMID:15489292
- UTP7 (Utp7p): involved in, IMP PMID:15489292; IMP PMID:15590835

GO term: endonucleolytic cleavage in 5'-ETS of tricistronic rRNA transcript (SSU-rRNA, 5.8S rRNA, LSU-rRNA)
Endonucleolytic cleavage within the 5'-External Transcribed Spacer (ETS) of a tricistronic rRNA transcript that contains the Small Subunit (SSU) rRNA, the 5.8S rRNA, and the Large Subunit (LSU) rRNA in that order from 5' to 3' along the primary transcript. Endonucleolytic cleavage within the 5'-ETS of the pre-RNA is conserved as one of the early steps of rRNA processing in all eukaryotes, but the specific position of cleavage is variable.
Identifier: GO:0000480
Parent terms: is a endonucleolytic cleavage of tricistronic rRNA transcript (SSU-rRNA, 5.8S rRNA, LSU-rRNA); part of maturation of SSU-rRNA from tricistronic rRNA transcript (SSU-rRNA, 5.8S rRNA, LSU-rRNA)
